CPXCR1 (CPX chromosome region candidate 1)
Homo sapiens, ChEA3 tissue library, other lower GI

Content: genes co-expressed with the factor in samples of this tissue

Co-expressed genes (300):
AC005077.8, NF1P9, AC009274.6, RP11-493E3.2, C10orf120, RP11-349G13.2, OR6C68, PPATP1, KRTAP5-5, PTP4A1P2, EEF1A1P39, CICP22, USP8P1, DLEC1P1, RP11-163G10.4, TRIM43CP, ABCC12, TLK1P1, CTD-2537I9.19, RP11-567G24.1, HNRNPA1P37, SRP68P2, RP3-382I10.3, RP11-402K9.1, TMEM270,
MICOS10P3, RP11-98D18.7, RP11-147L13.7, GINS1, GAPDHP33, KRT18P42, MAGEA8, RPSAP14, CTC-441N14.4, DDX4, CH17-78J1.1, PLAAT1, AMY1C, GOLGA2P2Y, KIR2DL3, RPL23AP66, EEF1B2P4, PRSS45P, TEX46, TYMS, KRT8P7, MTCO2P27, RP11-46A10.8, RBMX2P1, C7orf57,
H1-8, RPL6P8, RP11-123M21.2, HNRNPA1P71, ZNF648, ARGFX, CBX3P3, RPL12P1, TSPAN16, FAM181A, RPL10AP6, AC006539.3, ALG1L6P, RP11-357G3.2, PPP1R12BP1, SCTR, APOF, C11orf16, FAM81B, DNAAF4, CXADRP3, DNAAF6, FOXI3, RP11-934B9.3, C10orf53,
CITED1, WI2-89927D4.1, AC007899.3, UBTFL11, RP1-273G13.1, RP11-252I14.1, TCTN1, RPL36AP26, CCDC138, RPGR, TRIM55, ETDB, SDS, TPT1P5, RP11-694I15.7, CIMIP2B, ADGRG5, AC007325.1, FAM170A, BOLA2P2, HNRNPA3P15, CFAP210, TPRKBP2, AGAP10P, PGBD3,
RP11-369G6.2, BLM, SPAG8, LYPLA2P3, CCDC34, HESX1, EFCAB10, TEX26, HHATL, RP11-560B16.5, RAD51, RPL6P12, ANKRD30BP2, MAPDA, SHLD2P1, LYG2, KIAA0319, LRIT3, RP11-550F7.1, GUCY2F, CCDC18, CDHR3, TBC1D30, CYP4X1, C6,
RPS24P13, GLRA2, RSPH4A, LRGUK, GOLGA6L1, SRRM5, EIF2S2P2, CTD-3105H18.14, KIR3DX1, HYDIN, ACTG1P17, CTD-2124B8.2, RP4-665N4.4, C22orf15, RP11-569D9.5, CFAP91, FGFBP1, KCNMB2, GTF2H2B, RP11-102M11.1, HSP90AA5P, CFAP90, IL5RA, NDST4, CH17-184J24.1,
SLFN13, KCNH4, ADGRF5P1, RPL13AP20, ZNF587P1, UBE2V1P2, DRC2, CEP19, DRC9, YES1P1, DYNLT5, BCAP29, SLAMF9, GMNC, CCDC188, AC006335.11, VEPH1, TIGIT, RP1L1, CD164L2, ERLN, PSRC1, KCNRG, CCDC169-SOHLH2, RP11-420K14.6,
CCT8, TGM7, RBM11, FANCD2, MROH9, HMGB3P22, KRTAP5-9, ADGB, ZNF566, DDIAS, RP3-522P13.1, GTF2H3, POLQ, RP11-3K24.1, FANK1, OR4A14P, OMG, RP11-1060J15.5, DNAH5, MTPAP, NASP, RP11-344H11.5, AC026348.1, C1QTNF8, KHDRBS3,
TTC41P, BRI3BPP1, CCP110, AC097523.1, ARMC3, ENO4, PRADC1P1, PAK5, CFAP70, CETN3, MPPED2, PIGM, LSM12, CTAGE3P, CEP78, RASGEF1B, DNAJC19P9, PRPF38B, CLSPN, CST6, ZRANB3, TEX56P, ENKUR, PMS2P3, GAPDHP15,
GAPDHP41, RGPD1, SNTN, DNAI1, RADX, CCDC81, CFAP298, TPTE2P4, LRRC28, AC005086.2, KIF24, ZNG1B, RP5-1065J22.4, SMKR1, RIBC2, ERICH5, TMOD4, MSTO2P, UACA, PNISR, MDH1B, RP11-274B21.1, SPDYE21, RP11-244H18.4, AC022182.2,
NUP35, DNAH3, FAM216B, NXF3, TMEM151B, ZNF257, PSIP1, RP4-717I23.2, PROC, RSPH1, CFAP44, RP11-189G24.2, MAP9, OR7A5, CFAP43, RP11-777J24.1, AC006994.3, SLC16A12, RPSAP52, TPMT, AP1S3, NUP62CL, PDE11A, FMC1-LUC7L2, RPS10P2,
PNN, SUMO1, MORN5, CCDC39, ACBD7, HMMR, VRK1, PCDH7, DNAAF1, PCYOX1L, PPIG, ROPN1L, TMX4, RHBDL3, DRC11, GOLGA6L9, DTHD1, ECT2L, ERICH2, PRPF40A, RP11-638I8.1, RP11-524O24.2, VWA3B, GSTA9P, CRYBB3
